GO term: rRNA (guanine) methyltransferase activity
Species: Xenopus laevis
Database: Gene Ontology annotations
Description: Catalysis of the reaction: S-adenosyl-L-methionine + rRNA = S-adenosyl-L-homocysteine + rRNA containing methylguanine.
Identifier: GO:0016435
Parent terms: is a rRNA methyltransferase activity
Aspect: molecular function
Evidence codes: IEA electronic annotation

Genes annotated directly (1):
- bud23.L (BUD23, rRNA methyltransferase and ribosome maturation factor L homeolog): enables, IEA
